# iris hypopigmentation

Organism: Homo sapiens
Source: Harmonizome dataset HPO Gene-Disease Associations
Set type: phenotype
Association: gene-phenotype associations by mapping disease genes to disease phenotypes
Measurement: association by data aggregation

An abnormal reduction in the amount of pigmentation of the iris. (Human Phenotype Ontology, HP_0007730)

Genes (26):
- AP3B1 (adaptor related protein complex 3 subunit beta 1)
- BLOC1S3 (biogenesis of lysosomal organelles complex 1 subunit 3)
- DTNBP1 (dystrobrevin binding protein 1)
- EPG5 (ectopic P-granules 5 autophagy tethering factor)
- GABRD (gamma-aminobutyric acid type A receptor subunit delta)
- GPR143 (G protein-coupled receptor 143)
- HPS1 (HPS1 biogenesis of lysosomal organelles complex 3 subunit 1)
- HPS4 (HPS4 biogenesis of lysosomal organelles complex 3 subunit 2)
- HPS5 (HPS5 biogenesis of lysosomal organelles complex 2 subunit 2)
- HPS6 (HPS6 biogenesis of lysosomal organelles complex 2 subunit 3)
- KCNAB2 (potassium voltage-gated channel subfamily A regulatory beta subunit 2)
- LYST (lysosomal trafficking regulator)
- MC1R (melanocortin 1 receptor)
- MLPH (melanophilin)
- MYO5A (myosin VA)
- NDN (necdin, MAGE family member)
- OCA2 (OCA2 melanosomal transmembrane protein)
- PITX2 (paired like homeodomain 2)
- PRDM16 (PR/SET domain 16)
- RAB27A (RAB27A, member RAS oncogene family)
- SKI (SKI proto-oncogene)
- SLC45A2 (solute carrier family 45 member 2)
- SNRPN (small nuclear ribonucleoprotein polypeptide N)
- SOX10 (SRY-box transcription factor 10)
- TYR (tyrosinase)
- TYRP1 (tyrosinase related protein 1)

Link: http://compbio.charite.de/hpoweb/showterm?id=HP:0007730
